# postsynaptic density, intracellular component (GO:0099092)

Organism: Rattus norvegicus
Source: miEAA, GO Annotations indirect mature

microRNAs (1):
rno-miR-200a-3p
